# pituitary adenoma 5

Organism: Xenopus laevis
Source: Alliance of Genome Resources disease annotations
Evidence codes: IEA electronic annotation

A pituitary adenoma characterized by development of different types of familial or sporadic pituitary adenomas that has material basis in heterozygous mutation in the CDH23 gene on chromosome 10q22.1.

Associated genes (2):
- cdh23.L (cadherin-related 23 L homeolog): implicated via orthology, IEA based on CDH23 (Hsa)
- cdh23.S (cadherin-related 23 S homeolog): implicated via orthology, IEA based on CDH23 (Hsa)

Identifier: DOID:0112008
Synonyms: PITA5; pituitary adenoma 5, multiple types
Parent terms: is a pituitary adenoma
